TRMT10C (Homo sapiens): relations recorded in curated interaction databases

TRMT10C interacts with AARS2 (BioGRID) [PMID 34079125]; ACAD9 (BioGRID) [PMID 32877691]; ACE2 (BioGRID) [PMID 36057605]; AIFM1 (IntAct/BioGRID) [PMID 29568061, 34079125]; AKAP1 (BioGRID) [PMID 34079125]; ALDH6A1 (IntAct) [PMID 18984158]; ANAPC7 (BioGRID) [PMID 35831314]; ANLN (BioGRID) [PMID 31586073]; ARHGEF10L (BioGRID) [PMID 32203420]; ASB1 (BioGRID) [PMID 24337577]; ASXL2 (BioGRID) [PMID 36180891]; ATL3 (BioGRID) [PMID 35831314]; AUH (BioGRID) [PMID 32877691]; AURKAIP1 (IntAct/BioGRID) [PMID 29568061]; AXL (IntAct/BioGRID) [PMID 35384245]; BET1 (IntAct/BioGRID) [PMID 29568061]; BIRC3 (BioGRID) [PMID 30948266]; C15orf48 (BioGRID) [PMID 27499296]; C1QBP (BioGRID) [PMID 32877691]; C9orf78 (BioGRID) [PMID 35241646]; CAND1 (BioGRID) [PMID 21145461]; CARS2 (IntAct) [PMID 18984158]; CAVIN1 (BioGRID) [PMID 35831314]; CAVIN2 (BioGRID) [PMID 35831314]; CC2D1A (BioGRID) [PMID 35831314].
TRMT10C interacts with CCDC90B (BioGRID) [PMID 32877691]; CCNF (BioGRID) [PMID 36114006]; CDC42 (BioGRID) [PMID 31871319]; CDC5L (BioGRID) [PMID 35831314]; CEP57 (BioGRID) [PMID 23443559]; CEP76 (BioGRID) [PMID 23443559]; CFTR (IntAct) [PMID 36012204]; CHCHD1 (BioGRID) [PMID 32877691]; CHCHD2 (BioGRID) [PMID 27499296]; CISD3 (BioGRID) [PMID 27499296]; CIT (BioGRID) [PMID 31586073]; CLPB (IntAct) [PMID 18984158]; CLPP (BioGRID) [PMID 31056398, 32628020]; COPS2 (BioGRID) [PMID 35831314]; COX8A (BioGRID) [PMID 34079125]; CS (BioGRID) [PMID 32877691, 34079125]; CUL3 (BioGRID) [PMID 21145461]; DDRGK1 (BioGRID) [PMID 32807901]; DDX28 (BioGRID) [PMID 32877691]; DDX5 (IntAct) [PMID 18984158]; DHX30 (BioGRID) [PMID 32877691]; DLD (IntAct/BioGRID) [PMID 29128334]; DNAJC15 (BioGRID) [PMID 33957083]; DNAJC19 (BioGRID) [PMID 33957083]; DNAJC28 (BioGRID) [PMID 33957083].
TRMT10C interacts with DPP4 (BioGRID) [PMID 34709727]; DUSP26 (BioGRID) [PMID 27432908]; EEF1A1 (IntAct) [PMID 18984158]; EFTUD2 (BioGRID) [PMID 28515276]; EGFR (BioGRID) [PMID 24797263]; EGLN3 (BioGRID) [PMID 26972000]; ELAC2 (IntAct/BioGRID) [PMID 28514442, 33961781]; EMC4 (BioGRID) [PMID 27342126]; ESR1 (IntAct/BioGRID) [PMID 31527615]; ESR2 (BioGRID) [PMID 29509190]; ETF1 (IntAct) [PMID 18984158]; EXD2 (BioGRID) [PMID 32877691]; FASTKD2 (BioGRID) [PMID 32877691]; FASTKD3 (BioGRID) [PMID 32877691]; FASTKD5 (BioGRID) [PMID 32877691]; FBP1 (BioGRID) [PMID 32041737]; FBXW7 (BioGRID) [PMID 33658012]; FGFR1 (IntAct/BioGRID) [PMID 31980649]; FGFR3 (IntAct/BioGRID) [PMID 35384245]; FHIP2B (IntAct) [PMID 34882091]; FLT1 (IntAct/BioGRID) [PMID 35384245]; FZR1 (BioGRID) [PMID 33306668]; G3BP1 (IntAct) [PMID 34901782]; GATD3 (BioGRID) [PMID 32877691]; GFM1 (BioGRID) [PMID 32877691].
TRMT10C interacts with GFM2 (BioGRID) [PMID 32877691]; GLUD2 (IntAct) [PMID 18984158]; GPS1 (BioGRID) [PMID 35831314]; GRSF1 (BioGRID) [PMID 23473034, 29395067, 32877691]; H2AC14 (BioGRID) [PMID 35831314]; HABP4 (BioGRID) [PMID 28695742]; HADHA (BioGRID) [PMID 35831314]; HDGF (BioGRID) [PMID 21907836]; HECTD3 (IntAct/BioGRID) [PMID 26186194, 28514442, 33961781]; HEXIM1 (BioGRID) [PMID 29845934]; HIF1AN (IntAct/BioGRID) [PMID 26972000]; HINT2 (BioGRID) [PMID 32877691]; HSCB (BioGRID) [PMID 33957083]; HSD17B10 (IntAct/BioGRID) [PMID 18984158, 28514442, 29880640, 33961781]; HSF1 (BioGRID) [PMID 36339263]; HSPA8 (BioGRID) [PMID 32687490]; HSPA9 (BioGRID) [PMID 33957083]; HSPD1 (IntAct/BioGRID) [PMID 29568061]; KAT6A (BioGRID) [PMID 36180891]; KIF14 (BioGRID) [PMID 31586073]; KIF23 (BioGRID) [PMID 31586073]; KIFC1 (IntAct) [PMID 18984158]; LARP7 (BioGRID) [PMID 29845934]; LGALS9 (BioGRID) [PMID 31995728]; LONP1 (BioGRID) [PMID 32877691].
TRMT10C interacts with LRPPRC (BioGRID) [PMID 32877691]; LRRK2 (IntAct) [PMID 31046837]; MACROH2A1 (BioGRID) [PMID 35831314]; MAP1B (BioGRID) [PMID 35831314]; MAP1LC3B (BioGRID) [PMID 33545068]; MAPT (IntAct) [PMID 35063084]; MCUB (BioGRID) [PMID 32877691]; MCUR1 (BioGRID) [PMID 32877691]; MDH2 (BioGRID) [PMID 32877691]; MEPCE (BioGRID) [PMID 29845934]; METTL15 (BioGRID) [PMID 32877691]; METTL17 (BioGRID) [PMID 32877691]; MGST3 (IntAct) [PMID 29568061]; MIR15A (BioGRID) [PMID 28431233]; MIRLET7A3 (BioGRID) [PMID 28431233]; MRM1 (BioGRID) [PMID 29568061]; MRPL11 (BioGRID) [PMID 32877691]; MRPL58 (IntAct/BioGRID) [PMID 20186120, 32877691]; MRPS12 (BioGRID) [PMID 32877691]; MRPS26 (BioGRID) [PMID 32877691]; MRRF (BioGRID) [PMID 32877691]; MT-TI (BioGRID) [PMID 23755257]; MTERF3 (BioGRID) [PMID 32877691]; MTFMT (BioGRID) [PMID 32877691]; MTG1 (BioGRID) [PMID 32877691].
TRMT10C interacts with MTG2 (BioGRID) [PMID 32877691]; MTIF2 (BioGRID) [PMID 32877691]; MTIF3 (BioGRID) [PMID 32877691]; MTRES1 (BioGRID) [PMID 32877691]; MTRF1 (BioGRID) [PMID 32877691]; MTRF1L (BioGRID) [PMID 32877691]; MTRFR (BioGRID) [PMID 32877691]; MYC (BioGRID) [PMID 36424410]; MYCN (BioGRID) [PMID 35013218]; MYO10 (BioGRID) [PMID 36861887]; MYO1E (BioGRID) [PMID 35831314]; NGRN (BioGRID) [PMID 32877691]; NOP56 (IntAct/BioGRID) [PMID 26496610]; NR2C2 (BioGRID) [PMID 30463901]; NT5DC2 (IntAct) [PMID 18984158]; NTRK1 (BioGRID) [PMID 25921289]; OGT (BioGRID) [PMID 32994395]; OTC (BioGRID) [PMID 32877691]; PARL (IntAct/BioGRID) [PMID 31617661]; PDHA1 (BioGRID) [PMID 34079125]; PDIA5 (IntAct) [PMID 18984158]; PDK1 (IntAct/BioGRID) [PMID 29568061]; PKP2 (IntAct) [PMID 18984158]; PLEKHA4 (BioGRID) [PMID 31091453]; PMPCA (BioGRID) [PMID 32877691].
TRMT10C interacts with PMPCB (BioGRID) [PMID 32877691]; POU5F1 (BioGRID) [PMID 26687479]; PPM1G (BioGRID) [PMID 35831314]; PRKN (BioGRID) [PMID 35256949, 35509820]; PRORP (IntAct) [PMID 18984158, 29880640]; PTPRU (BioGRID) [PMID 28675297]; RAC1 (BioGRID) [PMID 31871319]; RAC2 (BioGRID) [PMID 31871319]; RAF1 (BioGRID) [PMID 36244648]; RARS2 (IntAct) [PMID 18984158]; RECQL4 (BioGRID) [PMID 29229926]; RHOA (BioGRID) [PMID 31871319]; RHOB (BioGRID) [PMID 31871319, 34079125]; RHOBTB2 (BioGRID) [PMID 31871319]; RHOC (BioGRID) [PMID 31871319]; RHOD (BioGRID) [PMID 31871319]; RHOF (BioGRID) [PMID 31871319]; RHOG (BioGRID) [PMID 31871319]; RHOH (BioGRID) [PMID 31871319]; RHOJ (BioGRID) [PMID 31871319]; RHOU (BioGRID) [PMID 31871319]; RHOV (BioGRID) [PMID 31871319]; RND2 (BioGRID) [PMID 31871319]; RPUSD3 (BioGRID) [PMID 32877691]; RPUSD4 (BioGRID) [PMID 32877691].
TRMT10C interacts with RTCB (IntAct) [PMID 18984158]; SARS2 (IntAct) [PMID 18984158]; SERBP1 (BioGRID) [PMID 28695742]; SHMT2 (IntAct) [PMID 18984158]; SLIRP (BioGRID) [PMID 32877691]; SNAI1 (BioGRID) [PMID 29331416]; SNRNP70 (BioGRID) [PMID 29802200]; SOCS1 (BioGRID) [PMID 29991678]; SRPK2 (BioGRID) [PMID 35831314]; SRRM2 (BioGRID) [PMID 35831314]; SSB (BioGRID) [PMID 35271311]; SSBP1 (BioGRID) [PMID 32877691]; TACO1 (BioGRID) [PMID 32877691]; TBRG4 (BioGRID) [PMID 32877691]; TCF7L2 (IntAct/BioGRID) [PMID 30833792]; TCOF1 (BioGRID) [PMID 35831314]; TEFM (BioGRID) [PMID 32877691]; TFAM (BioGRID) [PMID 32877691]; THRAP3 (BioGRID) [PMID 35831314]; TIPARP (BioGRID) [PMID 35439318]; TMEM70 (BioGRID) [PMID 32877691]; TMPRSS4 (BioGRID) [PMID 34709727]; TP53 (BioGRID) [PMID 23443559]; TPTE (IntAct/BioGRID) [PMID 27880917]; TRAP1 (BioGRID) [PMID 34079125].
TRMT10C interacts with TRIM67 (BioGRID) [PMID 36215168]; TRMT61B (IntAct/BioGRID) [PMID 29568061]; TRNT1 (IntAct/BioGRID) [PMID 28514442]; TRUB2 (BioGRID) [PMID 32877691]; TSFM (BioGRID) [PMID 32877691]; TUFM (IntAct/BioGRID) [PMID 18984158, 32877691]; UBE2M (BioGRID) [PMID 28581483]; UFL1 (BioGRID) [PMID 32807901]; USP14 (BioGRID) [PMID 30425250]; USP39 (IntAct/BioGRID) [PMID 19615732]; VWA5A (IntAct/BioGRID) [PMID 28514442, 33961781]; VWA8 (BioGRID) [PMID 32877691]; WBP11 (BioGRID) [PMID 35831314]; WDR26 (BioGRID) [PMID 35831314]; WEE2-AS1 (BioGRID) [PMID 36168628]; XRCC4 (BioGRID) [PMID 35831314]; ZRANB1 (BioGRID) [PMID 35944360]; ZZEF1 (IntAct/BioGRID) [PMID 26186194, 28514442, 33961781].
TRMT10C is affected by magnesium(2+) (IntAct) [PMID 14681455, 23042678, 29880640, 34489609]; tRNA precursor (IntAct) [PMID 14681455, 23042678, 29880640, 34489609].
TRMT10C is in a complex with HSD17B10 (IntAct/CORUM) [PMID 14681455, 18984158, 23042678, 29040705, 29880640, 34489609]; PRORP (IntAct/CORUM) [PMID 14681455, 18984158, 23042678, 29880640, 34489609].